# CEBPG (CCAAT enhancer binding protein gamma)

Organism: Homo sapiens
Source: ChEA3 tissue library, breast
Content: genes co-expressed with the factor in samples of this tissue

Co-expressed genes (300):
MTHFD2, ASNS, YARS1, PSAT1, GARS1, ZNF146, CHAC1, TRIB3, UBA2, IARS1, GRPEL2, AARS1, TCEA1, XPOT, NXT1, ANKRD27, JMY, EPRS1, SARS1, PSMD11, RFC5, ATP1B3P1, RP4-734P14.4, GPR75, GFPT1,
RP11-382D8.3, HSPA9, RBMXL1, TARS1, NFXL1, HLA-T, SLC7A1, RP11-667K14.8, ZNF17, RNASE11, RP11-79J24.1, RP11-1324A7.2, RP11-444B24.2, RP11-281O15.5, YES1, MTND2P3, RP11-655B23.1, AGGF1P8, OR2A14, OR4C9P, ZNF548, USP16, GPT2, FAM163A, AMER2,
ARL4AP1, TMEM123, NXT1P1, RP11-756D7.1, MID1IP1, SUCLG2P2, RP11-262M14.2, AGGF1P7, LAMTOR3P2, FAUP2, RP11-368M16.8, PMS2P11, MTFR1, RP11-271K11.1, DDIT3, TRAV8-3, RPL7P50, SESN2, LSM3P4, RP11-552E4.3, CTD-3214H19.12, KCMF1, DESI2, RPS27AP14, RPL32P9,
ZMYM6, RPP38, FLVCR1, PSMA6P1, DDX21, TIPRL, AGGF1P4, ZNF77, ULBP1, RPL5P19, HSPA8P4, MRPS15, RBMXP1, PLEKHA3P1, CBFB, RHPN2, ATF4, RP1-15D7.1, C12orf56, ZFP91, CDK5RAP1, RP11-129H15.4, OBI1, HSP90AA5P, PPP6R2P1,
AGGF1P5, PAIP1, ACTBP12, MIS12, OR2A25, RP11-74M13.5, RP11-113C12.4, ZNF770, PCK2, NHEJ1, MTHFD1L, TSEN15, ESRP1, ETF1, LSM14A, RBM48, ZNF507, LARS1, AC105443.2, UBQLN1, SHMT2, AK2, YRDC, PRPS1, MED30,
OR4A49P, USP11, NR2C1, RPL7P56, GART, FBXW4P1, ZNF663P, UCK2, FAUP1, MARCHF5, RHNO1, CLINT1, MAP7D2, PPP4R3A, IGHV3-35, ASS1, GTPBP4, CTD-3222D19.2, AZIN1, TAF4B, SPIRE1, SETD1A, EBLN2, ARL8A, CTD-2014N11.1,
PSMD10, CNOT1, ADNP2, MARS1, SEC14L3, NAA50, LRPPRC, AIRIM, NUDT21, CEBPZ, KRT8P17, CEP85, NUP58, SLC3A2, SLC25A32, DONSON, CSNK2A2, KATNA1, GRSF1, PHF5A, ZBTB21, NCKAP1, PDCD5, NFATC3, PDP1,
STRN, CEP120, NSDHL, PECR, UFM1, DLX4, TOX4P1, OCRL, TPT1P3, CCNB1IP1, SINHCAF, AGFG1, TMED7-TICAM2, METTL4, CSNK2A1, HSPA14, TRMT11, SRP72, ZNF354A, THOC1, RSL1D1, SYCP2L, CCDC59, EIF3H, TEX13A,
SET, CTPS1, POLR3C, CMTM4, UTP4, PRMT1P1, NKX1-2, DUSP12, SPCS3, FAM168B, CDK8, TOMM20, HDGF, WARS1, PRELID1P1, CCNJ, DDX59, DEFB108B, FUT3, ICE1, BEX2, SERBP1, PITPNB, RPL13AP25, FAM20B,
ZKSCAN2, RPSAP49, URI1, DENR, FBXO28, PTDSS1, CSNK1G3, TRIM33, NOLC1, RP11-182N22.7, HSF2, CARMIL3, PUM3, RP11-627K11.1, RP5-862P8.2, RNMT, RMP64, GTF3C4, FGF21, DPH5, PHGDH, LRRC42, PVR, SUPT20HL2, RIPK2,
ARL5B, BTBD6P1, GCLC, OXR1, FAM117B, PPAT, CBLL1, IFRD1, HSPD1, MED8, TIMM9, SRRD, RP11-114F3.5, RPL4, RAVER2, TFB2M, HAX1, UTP23, RP11-162O14.1, RP11-162O14.2, ISCA1P4, AC131097.4, SLC7A11, RAD21, HBS1L,
POGK, FAM135A, LTV1, RPF2, EMC2, AC069282.6, ZBTB5, YTHDF2, BRIX1, ZNF227, RMI1, SMIM13, CNTF, TMED7, DDX39A, RP11-381O7.3, TM4SF1, ATF1, KARS1, CANX, CLPTM1L, NUP54, NBPF17P, PNO1, AFG3L2
